BCL9L (Homo sapiens): relations recorded in MSigDB transcription factor motif sets

BCL9L has its expression controlled by AHR; ATP12A; BACH1; BACH2; EBF2; ETS2; FOXA1; GFI1; GTF2A1; GTF2A2; JUN; KLF12; LEF1; LMO2; MAX; MAZ; MEF2A; MYB; MYC; NFE2L2; NHLH1; PAX2; REPIN1; RXRA; SMAD3.
BCL9L has its expression controlled by SP1; SREBF1; TCF3; UBP1; ZEB1.